microRNA set: regulation of PERK-mediated unfolded protein response
Species: Homo sapiens
Database: miEAA, miRPathDB GO Biological process mature

microRNAs (1):
- hsa-miR-210-3p
